Organism: Homo sapiens
Source: miEAA, miRWalk GO mature

microRNAs (35):
hsa-let-7b-5p hsa-let-7c-5p hsa-miR-106b-3p hsa-miR-124-3p hsa-miR-128-3p hsa-miR-132-3p hsa-miR-138-5p hsa-miR-153-3p hsa-miR-15a-5p hsa-miR-181a-5p hsa-miR-181b-5p hsa-miR-181c-5p hsa-miR-182-5p hsa-miR-183-5p hsa-miR-186-5p hsa-miR-192-5p hsa-miR-196a-5p hsa-miR-199a-5p hsa-miR-215-5p hsa-miR-216a-5p hsa-miR-217-5p hsa-miR-223-3p hsa-miR-23a-3p hsa-miR-27a-3p hsa-miR-331-3p
hsa-miR-335-5p hsa-miR-34a-5p hsa-miR-378a-5p hsa-miR-421 hsa-miR-425-3p hsa-miR-449a hsa-miR-449b-5p hsa-miR-9-5p hsa-miR-96-5p hsa-miR-98-5p

microRNA set: GO0001678 cellular glucose homeostasis
